Lmx1b (LIM homeobox transcription factor 1 beta)
Mus musculus, TFLink, small-scale evidence

Targets (6):
- Fgf8 (fibroblast growth factor 8): inferred by curator [TRRUST]; PMID 29087512, 17166916
- Fev (FEV transcription factor, ETS family member): inferred by curator [TRRUST]; PMID 20649486, 29087512, 17151281
- Tph2 (tryptophan hydroxylase 2): inferred by curator [TRRUST]; PMID 20649486, 29087512
- Nphs2 (nephrosis 2, podocin): inferred by curator [TRRUST]; PMID 29087512, 19562271
- Pax2 (paired box 2): inferred by curator [TRRUST]; PMID 22397680, 29087512
- Wnt1 (WNT family member 1): inferred by curator [TRRUST]; PMID 29087512, 17166916
